STAT5A (signal transducer and activator of transcription 5A)
Homo sapiens, ChEA3 tissue library, circulatory

Content: genes co-expressed with the factor in samples of this tissue

Co-expressed genes (300):
RPS6P22, ELF1, CDKN1B, AC079834.1, RPL21P44, RP11-70F11.2, CTD-2090I13.3, ADA, RP11-731J8.1, RP11-522B15.1, RP11-490K7.1, RPL23AP75, RPL35P3, RPL5P20, RP11-90H3.2, BCRP3, RPL21P2, NACAP2, IGSF22, RP11-466F5.9, SLC25A41, RPL29P25, RPL21P107, RP5-827C21.1, TBC1D3I,
SPNS3, CTD-2651B20.5, RPL3P8, P2RX4, RPL13P2, NPM1P48, ARL4AP2, CFHR3, AL353898.1, RP11-209A2.1, RP1-140J1.4, RPL30P14, RP11-157F20.1, RP11-179H18.5, HSD17B7P2, FTH1P3, RPL21P116, AP000344.4, HLA-DRB2, RP11-262M14.2, AC004938.5, RP3-437C15.1, TRAF6P1, PDCD1, PABPC1P3,
RP11-183C12.1, LYLDT1, CTSG, OR8S1, NSRP1P1, CLEC4A, TNFRSF18, CDC42P6, AC073551.1, PINLYP, CTD-2014B16.2, RP11-402G3.4, AC006445.7, EIF1P3, RP11-439K3.4, LGALS2, CTB-47B8.5, RP11-216N21.1, RP5-1053E7.2, XXBAC-BCX105G6.12, RP13-483F6.2, RP3-323K23.3, HMGB1P18, TRGV3, RP11-344N17.11,
RP11-691N7.6, CYP2F1, RP11-566K19.12, AC090154.1, MRPL37P1, KRASP1, RP11-402J7.2, RP11-249C24.12, IPMKP1, RP11-164N20.2, PSMA6P4, RP11-108B14.4, UBBP3, RP11-454H13.1, AF277315.13, PRKCQ, RP11-767N6.2, ELOCP32, RP4-612B18.3, CYP2D7, APOC2, AC009414.1, RP11-25H11.1, IMMP1LP2, ADGRG4,
RP11-270C12.3, ABHD17AP3, CYCSP55, RPL23AP58, CCL15, CELA2A, RP11-144C15.1, CXorf65, HPGDS, TAGAP, RP11-446E24.4, RP11-328L11.1, HIF1AP1, APOOP5, AC010150.1, YWHAZP6, FAAH2, RP4-736I12.1, RP3-403A15.1, TRAV13-1, ATP13A5, SH2D1A, CH17-262O2.2, ALK, S100A8,
CTA-242H14.1, RP11-478C6.4, EIF1P4, RP11-654E17.2, RP11-330L19.2, CRIP1P4, CLECL1, HSPE1P18, TRAV26-1, RP11-307O1.1, RP11-451M19.2, OR5K2, RAD1P2, RP11-537I16.2, TRAJ26, RP11-161H23.8, RP11-686D22.6, SUMO1P1, MICOS10P2, AC104843.4, TRBV14, TRAJ53, IL27, NDUFB4P9, RPL21P40,
TBCAP3, RP11-640N20.1, AC254995.1, CTC-498M16.3, TSPAN32, AC011816.1, CCNT2P1, PAX3, NPM1P2, AC006445.6, HPCAL4, FRG1KP, EIF5P1, AC087651.2, RPL30P1, RPS26P34, RP11-104C4.6, IPO7P1, FCER1A, RP11-829H16.5, RP11-364B6.2, NRTN, KB-1410C5.4, OFD1P13Y, PABPC1P5,
CD1C, OR10AE3P, AC005086.1, TRGV2, AF165138.7, AMZ2P2, EIF1P5, CYCSP46, RP4-539M6.18, ZNF101P2, RP4-778K6.1, RPL21P6, SMPD4P1, PTGER4, RPL10P5, RP11-666A8.11, H2BW1, FPR2, SEPTIN7P3, EEF1A1P39, FXYD7, KRTCAP3, RP11-511B7.1, RPL38P4, RP11-502F1.2,
RP11-112N19.1, RP11-162A23.5, RFPL2, AC073264.10, RP11-77K12.7, RP11-497K15.1, TNFRSF1B, RP11-91I11.1, ZNF8-ERVK3-1, RP11-490K7.4, RP11-436J20.1, RP11-24C14.1, LSM3P3, USP9YP3, GTF2IRD1P1, OTOG, MYL11, RPL7AP12, RPS29P13, CTC-463N11.1, RPL17P1, RP13-580B18.1, RP11-343B5.1, RP3-399J4.2, TMEM210,
CTD-2017D15.1, RP5-890O15.3, PPIAP20, RPL18P13, RP11-959I15.1, CTD-3141N22.1, RP11-187E13.3, PRR13P5, RPL35P9, CTLA4, RP11-753C18.8, AC096649.1, RP11-496H1.1, RP11-259P15.1, LINC00674, RPL21P42, AC105052.1, RPL35AP19, RP11-631M6.2, RP11-356M17.1, CCL19, AL355480.3, DSG3, ABCG5, HLA-DRB8,
RP11-178C3.6, DGAT1, RP11-321A17.3, COX7CP1, RP11-113A11.1, AC098828.3, RP11-504P24.5, NPM1P33, MCHR2, RPL23AP95, RPS7P10, RP11-254B13.4, RPS8P6, CRIP1P2, FTH1P4, HNRNPA1P3, CTB-88F18.3, BOLL, AC083863.5, NIPA2P2, TIGIT, C10orf143, AC093106.4, FAM209B, RP5-994D16.12,
RP13-235E23.1, SLC6A11, TBX19, TRAV12-3, RAC1P1, FTH1P23, OR1J1, AKR1C7P, RP11-485C11.1, RPL31P59, RP11-959F10.5, DEPDC5, AC015977.5, RP11-112N23.1, BEST2, PTPN6, RP11-641C17.1, GPR171, TIMM17BP1, PTMAP3, NPIPA3, RP11-457K10.2, DOK2, TPM3P7, HMGB1P11
